Organism: Homo sapiens
Source: miEAA, NPInter mature

microRNAs (65):
hsa-miR-106a-3p, hsa-miR-106b-3p, hsa-miR-1253, hsa-miR-128-3p, hsa-miR-1297, hsa-miR-130a-3p, hsa-miR-130b-3p, hsa-miR-142-3p, hsa-miR-16-1-3p, hsa-miR-16-2-3p, hsa-miR-186-3p, hsa-miR-195-3p, hsa-miR-208a-3p, hsa-miR-208b-3p, hsa-miR-20b-3p, hsa-miR-210-3p, hsa-miR-212-5p, hsa-miR-216a-3p, hsa-miR-223-3p, hsa-miR-26a-2-3p, hsa-miR-26b-3p, hsa-miR-296-3p, hsa-miR-297, hsa-miR-302a-3p, hsa-miR-302b-3p,
hsa-miR-302d-3p, hsa-miR-302e, hsa-miR-320b, hsa-miR-320c, hsa-miR-320d, hsa-miR-330-3p, hsa-miR-338-3p, hsa-miR-346, hsa-miR-3681-3p, hsa-miR-372-3p, hsa-miR-373-3p, hsa-miR-4263, hsa-miR-4295, hsa-miR-4429, hsa-miR-4465, hsa-miR-454-3p, hsa-miR-488-3p, hsa-miR-499a-3p, hsa-miR-501-3p, hsa-miR-502-5p, hsa-miR-503-3p, hsa-miR-518a-3p, hsa-miR-519d-3p, hsa-miR-520a-5p, hsa-miR-520b-3p,
hsa-miR-520c-3p, hsa-miR-520d-5p, hsa-miR-520e-3p, hsa-miR-520f-3p, hsa-miR-526b-3p, hsa-miR-527, hsa-miR-542-3p, hsa-miR-548d-3p, hsa-miR-551b-3p, hsa-miR-5590-3p, hsa-miR-580-3p, hsa-miR-603, hsa-miR-665, hsa-miR-6893-3p, hsa-miR-93-3p

microRNA set: ULK1
